Organism: Gallus gallus
Source: Gene Ontology annotations
Aspect: cellular component
Evidence codes: IBA biological aspect of ancestor; IEA electronic annotation; ISS sequence or structural similarity

Genes annotated directly (4):
- BRF1: part of, IBA
- BRF2: part of, IBA
- ERCC3 (ERCC excision repair 3, TFIIH core complex helicase subunit): part of, IBA
- RPRD1A (regulation of nuclear pre-mRNA domain containing 1A): part of, IEA; ISS

Genes annotated directly: part of, IEA (7):
RPRD2, A0A8V0ZKV7, GTF2H3, TAF10, RPRD1B, RECQL5, RPAP2

GO term: transcription preinitiation complex
A protein-DNA complex composed of proteins binding promoter DNA to form the transcriptional preinitiation complex (PIC), the formation of which is a prerequisite for transcription.
Identifier: GO:0097550
Synonyms: DNA-templated transcriptional preinitiation complex; transcriptional pre-initiation complex; transcriptional preinitiation complex
Parent terms: is a protein-DNA complex
